Organism: Homo sapiens
Source: Harmonizome dataset HMDB Metabolites of Enzymes
Set type: metabolite
Association: protein-metabolite associations by manual literature curation
Measurement: association by literature curation

Genes (9):
ELOVL1 EHHADH ECHS1 HSD17B4 ELOVL2 HADHA HSD17B10 CRYL1 HADH

Gene list: (S)-3-Hydroxyhexadecanoyl-CoA
Link: http://www.hmdb.ca/metabolites/HMDB03932
